RADIATION THERAPY
Homo sapiens, DGIdb

Targets (5):
- AURKA (aurora kinase A): CIViC
- BRAF (B-Raf proto-oncogene, serine/threonine kinase): CIViC
- CD274 (CD274 molecule): CIViC
- EGFR (epidermal growth factor receptor): CIViC
- PIK3CA (phosphatidylinositol-4,5-bisphosphate 3-kinase catalytic subunit alpha): CIViC
